# GOBP_DNA_DAMAGE_RESPONSE

Organism: Homo sapiens
Source: MSigDB 2026.2.Hs, GO biological process

DNA damage response

Members (904):
ABL1, ABRAXAS1, ACD, ACER2, ACKR3, ACTB, ACTL6A, ACTL6B, ACTR2, ACTR5, ACTR8, ADPRS, AEN, AFF1, AGER, AIM2, AKTIP, ALKBH1, ALKBH2, ALKBH3, ALKBH7, ALKBH8, ANKLE1, ANKRD1, ANP32A,
AP5S1, AP5Z1, APBB1, APC, APEX1, APEX2, APLF, APTX, ARID1A, ARID1B, ARID2, ASCC1, ASCC2, ASCC3, ASF1A, ASH2L, ASTE1, ATAD3A, ATAD5, ATF2, ATM, ATP23, ATR, ATRIP, ATRX,
ATXN3, ATXN7, ATXN7L3, AUNIP, AXIN2, BABAM1, BABAM2, BACH1, BAG6, BAK1, BARD1, BATF, BAX, BAZ1B, BBC3, BCCIP, BCL2, BCL2A1, BCL2L1, BCL2L10, BCL2L11, BCL2L12, BCL2L2, BCL3, BCL6,
BCL7A, BCL7B, BCL7C, BCLAF1, BID, BIRC2, BIRC3, BIVM, BKGD, BLM, BOD1L1, BOK, BRAT1, BRCA1, BRCA2, BRCC3, BRD4, BRD7, BRD8, BRD9, BRIP1, BRME1, BRSK1, BTG2, C14orf39,
C1QBP, CASP2, CASP9, CBL, CBX1, CBX3, CBX5, CBX8, CCAR2, CCDC117, CCDC13, CCND1, CCNH, CCNK, CD44, CD74, CDC14B, CDC45, CDC5L, CDC7, CDCA5, CDIP1, CDK1, CDK2, CDK3,
CDK5RAP3, CDK6, CDK7, CDK9, CDKN1A, CDKN1B, CDKN2A, CDKN2AIP, CDKN2D, CEBPG, CENPS, CENPX, CEP63, CETN2, CGAS, CHCHD6, CHD1L, CHD4, CHEK1, CHEK2, CHRNA4, CIB1, CIDEB, CIP2A, CLOCK,
CLSPN, CLU, CNOT12, COMMD1, COPS3, CRADD, CREBBP, CRIP1, CRY1, CSNK1E, CSNK2A1, CSNK2A2, CSNK2A3, CTBP1-DT, CTLA4, CTPS1, CUL1, CUL4A, CUL4B, CXCL12, CYREN, DBF4, DCLRE1A, DCLRE1B, DCLRE1C,
DCPH1, DCUN1D5, DDB1, DDB2, DDIAS, DDIT3, DDIT4, DDX1, DDX11, DDX5, DEK, DELE1, DGCR8, DGKZ, DHX9, DMAP1, DMC1, DNA2, DNTT, DONSON, DOT1L, DPF1, DPF2, DPF3, DTL,
DTX3L, DYRK1A, DYRK2, DYRK3, E2F1, E2F7, EEF1E1, EEPD1, EGFR, EID3, EIF2AK4, ELOF1, EME1, EME2, ENDOG, ENY2, EP300, EP400, EPC1, EPC2, EPHA2, ERCC1, ERCC2, ERCC3, ERCC4,
ERCC5, ERCC6, ERCC6L, ERCC6L2, ERCC8, ETAA1, EXD2, EXO1, EXO5, EYA1, EYA2, EYA3, EYA4, FAAP100, FAAP20, FAAP24, FAM111A, FAM111B, FAM168A, FAN1, FANCA, FANCB, FANCC, FANCD2, FANCE,
FANCF, FANCG, FANCI, FANCL, FANCM, FBH1, FBXO31, FBXO4, FBXO45, FBXO5, FBXO6, FBXW4, FBXW7, FEM1B, FEN1, FGF10, FH, FIGNL1, FIRRM, FLYWCH1, FMN2, FMR1, FNIP2, FOXM1, FOXN3,
FOXO1, FOXP1, FTO, FUS, FZR1, GADD45A, GCNA, GEN1, GFI1, GGN, GINS2, GINS4, GML, GNB1L, GNL1, GRB2, GTF2H1, GTF2H2, GTF2H2C, GTF2H2C_2, GTF2H3, GTF2H4, GTF2H5, GTSE1, H2AC25,
H2AX, HDAC10, HDAC3, HDGFL2, HELB, HELLS, HELQ, HERC2, HIC1, HINFP, HIPK1, HIPK2, HLTF, HMCES, HMGA1, HMGA2, HMGB1, HMGB2, HPF1, HROB, HSF1, HSF2BP, HTATSF1, HTRA2, HUS1,
HUS1B, HUWE1, IER3, IFFO1, IFI16, IGHMBP2, IKBKE, IKBKG, ING2, ING3, ING4, INIP, INO80, INO80C, INO80D, INTS3, INTS7, IRF3, IRF7, KAT2A, KAT2B, KAT5, KAT7, KDM1A, KDM2A,
KDM4D, KHDC3L, KIF22, KIN, KLHL15, KMT5A, KMT5B, KMT5C, LIG1, LIG3, LIG4, LMNA, LYN, MACROD1, MACROD2, MACROH2A1, MAD2L2, MAGEF1, MAP2K6, MAP3K20, MAP3K7, MAPK12, MAPK14, MAPK15, MAPK3,
MAPKAPK2, MAPT, MARCHF6-DT, MARCHF7, MASTL, MBD4, MBTD1, MBTPS1, MC1R, MCL1, MCM10, MCM2, MCM3, MCM4, MCM5, MCM6, MCM7, MCM8, MCM9, MCMDC2, MDC1, MDM2, MDM4, MEAF6, MEIOB,
MEIOC, MEN1, METTL14, METTL22, METTL3, MGME1, MGMT, MICA, MIF, MIR193A, MIR221, MIR34A, MLH1, MLH3, MLST8, MMS22L, MNAT1, MNDA, MOAP1, MORC2, MORF4L1, MORF4L2, MPG, MPND, MRE11,
MRGBP, MRNIP, MSH2, MSH3, MSH4, MSH5, MSH6, MSL2, MSX1, MTA1, MTOR, MTREX, MUC1, MUS81, MUTYH, MYC, MYO6, NABP1, NABP2, NACC2, NBN, NCOA6, NDRG1, NEDD4, NEIL1,
NEIL2, NEIL3, NEK1, NEK11, NEK4, NEURL4, NFAT5, NFATC2, NFRKB, NHEJ1, NIPBL, NKX3-1, NME1, NME3, NOP53, NPAS2, NPM1, NRBP1, NRBP2, NRDE2, NSD2, NSMCE1, NSMCE2, NSMCE3, NSMCE4A,
NTHL1, NUCKS1, NUDT1, NUDT16L1, NUPR2, OARD1, OGG1, OOEP, OTUB1, OTUD4, PAK1, PALB2, PARG, PARK7, PARP1, PARP10, PARP2, PARP3, PARP4, PARP9, PARPBP, PAXIP1, PAXX, PBRM1, PCLAF,
PCNA, PDS5B, PELI1, PHF1, PHF10, PHF13, PHLDA3, PIAS1, PIAS4, PIDD1, PIF1, PLA2R1, PLK1, PLK2, PLK3, PLK5, PMAIP1, PML, PMS1, PMS2, PMS2P1, PMS2P3, PMS2P5, PMS2P6, PNKP,
POGZ, POLA1, POLB, POLD1, POLD2, POLD3, POLD4, POLDIP2, POLE, POLE2, POLE3, POLG, POLH, POLI, POLK, POLL, POLM, POLN, POLQ, POLR2I, POT1, PPP1CA, PPP1R10, PPP1R15A, PPP2R5C,
PPP4C, PPP4R2, PPP4R3A, PPP4R3B, PPP4R3C, PPP5C, PRAP1, PRDM9, PRIMPOL, PRKCD, PRKCG, PRKDC, PRMT1, PRMT6, PRPF19, PSEN1, PSMA1, PSMA2, PSMA3, PSMA4, PSMA5, PSMA6, PSMA7, PSMB1, PSMB2,
PSMB3, PSMB4, PSMB5, PSMB6, PSMB7, PSMD10, PSMD14, PSME4, PTTG1IP, PWWP3A, PYCARD, PYHIN1, RAD1, RAD17, RAD18, RAD21, RAD21L1, RAD23A, RAD23B, RAD50, RAD51, RAD51AP1, RAD51B, RAD51C, RAD51D,
RAD52, RAD54B, RAD54L, RAD9A, RAD9B, RADX, RASSF1, RBBP5, RBBP6, RBBP8, RBM24, RBM38, RBX1, RCHY1, REC8, RECQL, RECQL4, RECQL5, REV1, REV3L, REXO4, RFC1, RFC2, RFC3, RFC4,
RFC5, RFWD3, RHNO1, RIF1, RINT1, RIOX1, RIPK1, RMI1, RMI2, RNASEH2A, RNASEH2B, RNASEH2C, RNF111, RNF126, RNF138, RNF168, RNF169, RNF4, RNF8, RPA1, RPA2, RPA3, RPA4, RPL26, RPS27L,
RPS3, RPS6KA6, RPTOR, RRM1, RRM2, RRM2B, RTEL1, RUVBL1, RUVBL2, SAMHD1, SDE2, SENP3, SESN2, SET, SETD2, SETD7, SETMAR, SETX, SF3B3, SF3B5, SFN, SFPQ, SFR1, SFRP2, SGF29,
SHLD1, SHLD2, SHLD3, SHPRH, SIRT1, SIRT4, SIRT6, SIRT7, SKP1, SKP2, SLC30A9, SLF1, SLF2, SLFN11, SLX1A, SLX1B, SLX4, SMARCA2, SMARCA4, SMARCA5, SMARCAD1, SMARCAL1, SMARCB1, SMARCC1, SMARCC2,
SMARCD1, SMARCD2, SMARCD3, SMARCE1, SMC1A, SMC5, SMC6, SMCHD1, SMG1, SMUG1, SMYD2, SNAI1, SNAI2, SNW1, SOX4, SP100, SPATA22, SPDYA, SPIDR, SPINDOC, SPIRE1, SPIRE2, SPO11, SPRED1, SPRED2,
SPRTN, STK11, STK38, STXBP4, SUMO1, SUPT20H, SUPT3H, SUPT7L, SUSD6, SUV39H1, SWI5, SWSAP1, SYCP1, TADA1, TADA2B, TADA3, TAF1, TAF10, TAF12, TAF2, TAF4, TAF5, TAF5L, TAF6, TAF6L,
TAF7, TAF9, TAF9B, TANK, TAOK1, TAOK2, TAOK3, TDG, TDP1, TDP2, TELO2, TENT4A, TERF2, TERF2IP, TEX15, TEX264, TFAP4, TFDP3, TFIP11, TFPT, TICRR, TIGAR, TIMELESS, TIPIN, TIPRL,
TMEM109, TMEM161A, TNF, TNFRSF1A, TNFRSF1B, TNP1, TONSL, TOP2A, TOP2B, TOP3A, TOP3B, TOPBP1, TOPORS, TP53, TP53BP1, TP63, TP73, TPT1, TRADD, TRAF2, TRAF5, TRAIP, TREX1, TREX2, TRIAP1,
TRIM28, TRIM32, TRIM39, TRIP12, TRIP13, TRIR, TRRAP, TSNAX, TTC5, TTF2, TTI1, TTI2, TWIST1, UACA, UBA1, UBA6, UBA7, UBE2A, UBE2B, UBE2E2, UBE2N, UBE2T, UBE2U, UBE2V1, UBE2V2,
UBQLN4, UBR5, UCHL3, UFL1, UHRF1, UIMC1, UNG, UPF1, USP1, USP10, USP16, USP22, USP28, USP3, USP43, USP44, USP45, USP47, USP51, USP7, USP9X, UVRAG, UVSSA, VAV3, VCP,
VCPIP1, VPS72, VRK1, VRK2, VRK3, WAC, WAS, WDHD1, WDR33, WDR48, WDR76, WHR1, WNK1, WNK2, WNK3, WNT1, WRAP53, WRN, WRNIP1, XAB2, XIAP, XNDC1N, XPA, XPC, XRCC1,
XRCC2, XRCC3, XRCC4, XRCC5, XRCC6, YAP1, YEATS4, YJU2, YY1, YY2, ZBTB1, ZBTB38, ZBTB4, ZBTB40, ZBTB7A, ZC3H12A, ZCWPW1, ZDHHC16, ZDHHC20, ZFYVE26, ZGRF1, ZMYND8, ZNF365, ZNF385A, ZNF432,
ZNF668, ZNHIT1, ZRANB3, ZSWIM7

Exact source: GO:0006974
